Organism: Xenopus laevis
Source: Gene Ontology annotations
Aspect: biological process
Evidence codes: IEA electronic annotation

Genes annotated directly: acts upstream of or within, IEA (8):
dll1.L, dll1.S, mecp2.S, pten.L, pten.S, stat1.L, stat1.S, stat4.L

Further genes annotated to more specific terms (101):
- adgrb2.L (adhesion G protein-coupled receptor B2 L homeolog)
- ankrd2.L (ankyrin repeat domain 2 (stretch responsive muscle) L homeolog)
- ankrd2.S (ankyrin repeat domain 2 (stretch responsive muscle) S homeolog)
- bglap.S (bone gamma-carboxyglutamate protein S homeolog)
- bmp7.L (bone morphogenetic protein 7, gene 1 L homeolog)
- bmp7.S (bone morphogenetic protein 7, gene 1 S homeolog)
- cbfa2t2.L (CBFA2/RUNX1 translocation partner 2 L homeolog)
- cer1.S (cerberus 1, DAN family BMP antagonist S homeolog)
- cnmd.L (chondromodulin L homeolog)
- cnmd.S (chondromodulin S homeolog)
- ctnnb1.L (catenin beta 1 L homeolog)
- efna1.S (ephrin A1 S homeolog)
- elapor2.L (endosome-lysosome associated apoptosis and autophagy regulator family member 2 L homeolog)
- extl3.L (exostosin like glycosyltransferase 3 L homeolog)
- extl3.S (exostosin like glycosyltransferase 3 S homeolog)
- fbn1.L (fibrillin 1 L homeolog)
- fbn1.S (fibrillin 1 S homeolog)
- fbxw7.L (F-box and WD repeat domain containing 7 L homeolog)
- fbxw7.S (F-box and WD repeat domain containing 7 S homeolog)
- fgf13.L (fibroblast growth factor 13 L homeolog)
- foxd3.L (forkhead box D3 L homeolog)
- foxd3.S (forkhead box D3 S homeolog)
- foxg1.L (forkhead box G1 L homeolog)
- foxi1.L (forkhead box I1 L homeolog)
- gpr137b.L (G protein-coupled receptor 137B L homeolog)
- gsk3b.L (glycogen synthase kinase 3 beta L homeolog)
- hes1.L (hes family bHLH transcription factor 1 L homeolog)
- hes1.S (hes family bHLH transcription factor 1 S homeolog)
- hes2.L (hes family bHLH transcription factor 2 L homeolog)
- hes4.L (hes family bHLH transcription factor 4 L homeolog)
- hes5.10.L (hairy and enhancer of split 5 gene 10 L homeolog)
- hes5.10.S (hairy and enhancer of split 5 gene 10 S homeolog)
- hes5.2.L (hairy and enhancer of split 5, gene 2 L homeolog)
- hes5.2.S (hairy and enhancer of split 5, gene 2 S homeolog)
- hes5.3.L (hes family bHLH transcription factor 5, gene 3 L homeolog)
- hes5.3.S (hes family bHLH transcription factor 5, gene 3 S homeolog)
- hes5.4.L (hairy and enhancer of split 5 gene 4 L homeolog)
- hes5.4.S (hairy and enhancer of split 5 gene 4 S homeolog)
- hes5.5.L (hairy and enhancer of split 5 gene 5 L homeolog)
- hes5.5.S (hairy and enhancer of split 5 gene 5 S homeolog)
- hes5.6.L (hairy and enhancer of split 5, gene 6 L homeolog)
- hes5.6.S (hairy and enhancer of split 5, gene 6 S homeolog)
- hes5.7.L (hairy and enhancer of split 5, gene 7 L homeolog)
- hes5.7.S (hairy and enhancer of split 5, gene 7 S homeolog)
- hes5.8.L (hairy and enhancer of split 5, gene 8 L homeolog)
- hes5.8.S (hairy and enhancer of split 5, gene 8 S homeolog)
- hes5.9.L (hairy and enhancer of split 5, gene 9 L homeolog)
- hes5.9.S (hairy and enhancer of split 5, gene 9 S homeolog)
- hes5.L (hes family bHLH transcription factor 5 gene 1 L homeolog)
- hes5.S (hes family bHLH transcription factor 5 gene 1 S homeolog)
- irx1.L (iroquois homeobox 1 L homeolog)
- irx1.S (iroquois homeobox 1 S homeolog)
- irx2.L (iroquois homeobox 2 L homeolog)
- irx3.L (iroquois homeobox 3 L homeolog)
- jag1.L (jagged 1 L homeolog)
- jag1.S (jagged 1 S homeolog)
- lmo4.2.L (LIM domain only 4, gene 2 L homeolog)
- lmo4.2.S (LIM domain only 4, gene 2 S homeolog)
- loxl2.L (lysyl oxidase like 2 L homeolog)
- mturn.S (maturin, neural progenitor differentiation regulator homolog (Xenopus) S homeolog)
- nog.L (noggin L homeolog)
- nog.S (noggin S homeolog)
- nog2.L (noggin 2 L homeolog)
- nog2.S (noggin 2 S homeolog)
- nog4.L (noggin 4 L homeolog)
- nog4.S (noggin 4 S homeolog)
- ovol2.L (ovo like zinc finger 2 L homeolog)
- ovol2.S (ovo like zinc finger 2 S homeolog)
- pak3.L (p21 protein (Cdc42/Rac)-activated kinase 3 L homeolog)
- pou5f3.2.L (POU class 5 homeobox 3, gene 2 L homeolog)
- prmt1.L (protein arginine methyltransferase 1 L homeolog)
- prmt1.S (protein arginine methyltransferase 1 S homeolog)
- prtg.L (protogenin L homeolog)
- prtg.S (protogenin S homeolog)
- qki.L (QKI, KH domain containing, RNA binding L homeolog)
- qki.S (QKI, KH domain containing, RNA binding S homeolog)
- rbpms2.S (RNA binding protein with multiple splicing 2 S homeolog)
- rnf10.S (ring finger protein 10 S homeolog)
- sars1.L (seryl-tRNA synthetase 1 L homeolog)
- sars1.S (seryl-tRNA synthetase 1 S homeolog)
- sdhaf2.L (succinate dehydrogenase complex assembly factor 2 L homeolog)
- sdhaf2.S (succinate dehydrogenase complex assembly factor 2 S homeolog)
- serpinf1.L (serpin peptidase inhibitor, clade F (alpha-2 antiplasmin, pigment epithelium derived factor), member 1 L homeolog)
- shoc2.S (SHOC2 leucine-rich repeat scaffold protein S homeolog)
- skic8.L (SKI8 subunit of superkiller complex L homeolog)
- sox9.S (SRY-box 9 S homeolog)
- spsb3.L (splA/ryanodine receptor domain and SOCS box containing 3 L homeolog)
- thbs1.S (thrombospondin 1 S homeolog)
- thbs2.L (thrombospondin 2 L homeolog)
- thbs2.S (thrombospondin 2 S homeolog)
- tmem178a.S (transmembrane protein 178A S homeolog)
- tmem53.L (transmembrane protein 53 L homeolog)
- tmem53.S (transmembrane protein 53 S homeolog)
- tmem98.L (transmembrane protein 98 L homeolog)
- ventx1.L (VENT homeobox 1 gene 1 L homeolog)
- wnt8a.L (Wnt family member 8A L homeolog)
- wt1.S (WT1 transcription factor S homeolog)
- zfp36l2.L (ZFP36 ring finger protein-like 2 L homeolog)
- zfp36l2.S (ZFP36 ring finger protein-like 2 S homeolog)
- zic2.L (Zic family member 2 L homeolog)
- zic2.S (Zic family member 2 S homeolog)

GO term: negative regulation of developmental process
Any process that stops, prevents or reduces the rate or extent of development, the biological process whose specific outcome is the progression of an organism over time from an initial condition (e.g. a zygote, or a young adult) to a later condition (e.g. a multicellular animal or an aged adult).
Identifier: GO:0051093
Synonyms: down regulation of developmental process; down-regulation of developmental process; downregulation of developmental process
Parent terms: is a negative regulation of biological process; is a regulation of developmental process
Regulates: negatively regulates developmental process
Child terms with annotated genes: negative regulation of cell differentiation (83); negative regulation of epidermis development (4); negative regulation of muscle organ development (3); negative regulation of developmental growth (1); negative regulation of nervous system development (16); negative regulation of dendritic spine development (1); negative regulation of cartilage development (1); negative regulation of pronephric nephron tubule development (1); negative regulation of vasculature development (9); negative regulation of muscle tissue development (1); negative regulation of stem cell population maintenance (1); negative regulation of bone development (1); negative regulation of mesoderm development (1)
